EPAS1 (endothelial PAS domain protein 1)
Homo sapiens, ChEA3 tissue library, colon

Content: genes co-expressed with the factor in samples of this tissue

Co-expressed genes (300):
PECAM1, COL4A2, NID1, TGFBR2, RPS6KA2, ERG, LDB2, CASP12, KDR, PLXND1, COL4A1, TIE1, CDH5, GPRC5B, TDRD10, GNG11, CYB5R3, MYCT1, SYNPO, FGD5, GIPC3, IL6ST, ECSCR, TEK, ZNF521,
LRRC32, RHOJ, FBXL7, EDNRB, ADGRF5, PDPN, ITGB3, TM4SF18, DIPK2B, GJA1, ANGPT2, ESM1, CALCRL, LAMA4, EFEMP1, TCF4, PEAR1, VIM, PODXL, FLT4, PXDN, CNN3, AFAP1L1, ADGRL4, BCL6B,
TIMP3, ABCA4, TBX1, PDE2A, NTN4, AC255361.1, ECE1, ENG, A4GALT, PLSCR4, CD34, CSGALNACT1, LAMB2, SHC1, AC112198.1, CRIM1, BMP6, P4HA3, ROBO4, TNFAIP1, DOCK6, ADCY4, VWF, KCTD12, HSPG2,
THSD1, VWFP1, ARHGEF15, PCDHGB7, CDH13, TIMP2, LAMP3, SNED1, PIEZO2, TSPAN18, LRRC70, ARHGAP31, KLHL4, EHD2, HOXD9, PPP1R16B, SEMA3G, SOX18, HCRTR1, RPL13AP5, SELENON, PCDH12, IGFBP4, RASIP1, MMRN1,
TMEM235, SPHK1, PDGFB, SHROOM4, RELN, PRCP, SHE, STOM, HYAL2, RASGRF2, THBS1, ABLIM3, CETP, GLRB, RP11-693N9.2, S1PR1, SIRPA, OR1L8, PXDC1, TCF7L1, EXOC3L1, DCHS1, BMX, LAMB1, SEC14L1,
RAMP3, GASK1B, CCN1, CLEC14A, SLC30A3, HECW2, LEPR, PALM2AKAP2, SLCO2A1, PIP5K1C, GALNT18, GIMAP8, ZDHHC14, BEND3P2, FMNL3, CNTNAP1, TAL1, C3orf36, ADGRA2, FZD4, NRN1, NUAK1, CNRIP1, CAVIN2, QRFPR,
ART4, ELK3, HERC2P2, TXNDC5, GRB10, ALDH1A1, PCDHGC3, EDN1, FLT1, HOXD4, PAPLN, PREX2, DOCK9, ITPRIP, RAPGEF4, EGFL7, TEAD2, RTL8B, FTH1P15, ARHGAP17, TNS2, MYH10, GRAPL, KIF17, OTOF,
NRG3, WARS1, GPIHBP1, PLXNA2, LAYN, ELAPOR2, PROX1, DLL4, APLP2, RGS3, ARHGEF7, SDC3, MRPL50P2, KCNIP1, AC073621.2, MRC1, ARMCX2, HHIP, TRPV4, CYP2AC1P, CCM2L, FOXC2, FLI1, OPN1LW, SASH1,
EXOC6, SOX17, SRPX, NRP2, MMP14, LDOC1, RIPOR1, MYLK2, HEY1, MPDZ, KANK3, ARAP3, CARD6, RP11-435F17.3, BACE2, TIPE3, PCDHGA4, SH3RF3, ISY1-RAB43, HNRNPUP1, DOCK4, MRGPRX4, ZC3H7B, BGN, ITGA5,
MOV10L1, HMGN2P15, NDST1, ENTREP1, PLBD2, ARHGAP23, WSB1, CYP26C1, TMEM255B, BMPR2, WWTR1, SLC39A13, PTPRB, ARHGEF17, LRRC8C, MCAM, FKBP1A, TSPAN9, CD99L2, LEPROT, RAI14, ANKRD1, RP11-686D22.3, EMCN, LRRC8A,
GNA12, GRAP, CCDC188, ATOH8, TMEM109, ANXA5, RBMS2, CCN2, SAMD14, CD99, MID2, DNAJB4, F2R, PTPRM, CDK2AP2P2, DLGAP4, ALPK3, STAB1, NFE2L1, CD59, RP11-599J14.2, RHOBTB1, STK32B, GNAI2, RAB11FIP5,
TUBB6, PCDHGA9, RBMS1, FAR2P2, ANKRD55, HOXD8, RP11-1012A1.7, CD93, DAB2, PCDHGB2, TTYH3, IGFBP7, PSG8, PEA15, GJA4, RP11-101E5.7, SLC12A4, MAPK11, LTBP1, MMRN2, EFEMP2, MSN, AC009336.19, RUSC2, FILIP1L
